Transcription factor: PBX4 (PBX homeobox 4)
Species: Homo sapiens
Database: ChEA3 tissue library, all tissues
Content: genes co-expressed with the factor in samples of this tissue

Co-expressed genes (300):
SH2D2A, TRBV10-3, STK17B, CD3E, RP1-290F12.3, CCR6, CD6, RP4-814D15.1, ITK, XPOTP1, MEI1, TRAC, TRBV2, RP4-800G7.3, RAB8B, TRAV29DV5, SIT1, TRADD, CD5, RP11-90D4.4, CAMK2D, GUCY2F, BTG1, RGS16, CD27,
TPT1P1, APOBEC3H, PIK3IP1, ARID5A, LAT, PCED1B, SPSB3, IKZF3, PLK3, DOK5, IL2, RP11-29O13.1, TNFAIP3, RP11-807H22.5, IL32, SH3BGRL3, CD2, OR11N1P, TESPA1, RHOF, SYTL3, SEPTIN1, P2RY10, CCL5, RAB39B,
CD3D, TRAJ27, CXCR4, RUNX3, ESS2, CD96, RP11-364B14.3, KRT18P24, CD247, ME2P1, TMEM185A, RPL23AP73, LCK, TRAF3IP3, TRAV1-2, AC093850.1, TRAV13-2, TMEM131L, TRAT1, JAK3, DCAF13P2, GIMAP1, FAM81A, TFAP2D, RASAL3,
CLEC2D, CTSW, PNMA1, SNRPCP10, AC093716.1, SP3P, CYTH1, LDLRAP1, TRAV20, CD28, ZNF80, GPR65, TCF7, FYN, TRAJ28, CYTIP, DBX1, GRAP2, IL7R, CCL3, TRBJ1-6, TMC8, SKAP1, RP11-382J24.2, ARHGEF3,
CXCR6, NFKBID, LINC02694, TMSB4X, IL2RG, CTC-326K19.6, NYAP2, RGCC, DEF6, ARHGEF1, APOBEC3C, DLX5, SAMSN1, TRAV25, THEMIS, EIF1, CREM, JUNB, RASA3, IL3, KRASP1, STK4, NLRC5, CST7, APOBEC3G,
NFKB2, CRIP1, MAP4K1, EVX2, GPR174, SIRPG, TRAV12-1, LPAR2, CDC42SE2, CTLA4, ZAP70, ARHGAP45, IGFLR1, NR4A2, HAVCR2, ID2, TRBV6-1, CD226, DENND1C, AKNA, MSL3, TRAJ33, CCR7, RP11-526D8.11, CORO7,
PRMT2, GRK5, TNFRSF25, CD3G, ACAP1, ZNF331, KLRC2, CD69, TRBV5-4, SLC16A13, RELB, CDC42SE1, CTD-3105H18.16, IL2RA, TRAV38-2DV8, BCL11B, CCL4, RP11-686D22.10, FLT3LG, FOXP3, EVL, UPRT, P2RY8, RASSF5, RP11-154D3.1,
TRBC1, MTERF4, TRAPPC1, IL21R, RP11-172F4.2, RASGRP2, CBLB, TRAF1, CCR2, CDK2AP2, HECA, TRBV4-2, ADORA2A, RPS12P31, GIMAP5, RHOG, TOB1, SERBP1P1, TNFRSF13B, SELPLG, IRF9, TRAV26-1, LGALS9DP, FCHO1, DUSP2,
SLC66A1, PASK, TRGV5, NLRC3, SATL1, RHOH, BATF, C1orf159, ZNF416, IL10RA, TMC6, PAFAH1B3, HMGB1P29, MIX23P5, LPXN, DOK2, RP1-152L7.9, TRBV4-1, PRB1, ZKSCAN2, SARAF, GNG2, PDCD1, GOLGA7, TRAV12-2,
CCR4, FAM241B, RP11-347H15.3, UBALD2, AD000671.6, MSTO2P, USP36, GADD45G, KMT2E, MOB3C, RP11-173E2.1, SPOCK2, RORA, TOMM20P2, TBC1D10C, TSPAN33, CD70, TPPP2, PIM3, CHRM4, ZGPAT, KLC1, AL109927.1, RP13-685P2.7, RP11-17M15.2,
BNIP3P11, ERN1, TBC1D3JP, FNBP1, AC138744.2, ARL4C, APOL3, GPSM3, YPEL5, TUBB3, CCL3L3, TRBC2, PRF1, TNFRSF1B, RPL38P4, KDM6B, GP6, PCDHB3, TRGV4, HCLS1, LCN2, IL12RB1, HLA-E, PGGHG, TFPT,
IL16, CNOT6L, SLC68A2P, OSTF1P1, OTP, CARD11, SDR16C6P, PTCRA, EHD1, TRAV14DV4, RP11-536L3.4, CARMIL2, LRRN3, TRAV9-2, RGS10, DDX39A, ARF5, GIMAP1-GIMAP5, LMF2, CTC-471J1.10, DGKA, TXNP5, PIK3CD, WDR25, ENKUR
